# ZNF70 (zinc finger protein 70)

Organism: Homo sapiens
Source: ChEA3 tissue library, prostate
Content: genes co-expressed with the factor in samples of this tissue

Co-expressed genes (300):
ZNF554 ZNF788P ZNF665 CACNA1A TRIM72 ORAI2 C2orf81 ABCC9 ZNF713 CA5A ZNF556 BCAS4 IKZF3 LRRC57 ZNF8 ZNF766 ZNF674 FAM227A ZNF382 C5AR2 PCDHB1 SAG TSLIG3C HERC2P8 CRYBB2P1
HERC2P5 WDR31 ZNF793 ZNF791 ZNF557 TCF23 ZBTB8A TAF8 PTGES3L PLA2G4C FCAR DNAAF1 TMEM192 FAM221A KIF6 ANKS4B ZBTB8B RPS6KA5 RAD51D SLC35E3 RP11-307A17.2 MTO1 OPA3 ZNF506 ZKSCAN3
KIR3DX1 TLCD2 ZNF785 CHST12 LAIR1 P2RX5-TAX1BP3 CACNG8 SLC7A14 TRMT9B SLC60A2 PSPN HIF3A RNFT2 NKAP ZNF829 NEK5 HINFP RILPL1 ZNF850 STAG3L2 ZNF101 GABPB2 SPIRE2 AP1M1 GEMIN6
ZSCAN5A SCAND2P NIBAN3 SLC28A2 TSPAN10 ZBTB25 KLHL33 HYKK COL28A1 ZNF383 C4orf36 OR7D2 CCR4 C5AR1 FOXL2NB LYPD5 NANOG ARL10 METTL21A NQO2 GPR155 DCDC1 PRR19 CCL22 CYB5R5
HYPK DHODH CATSPERG SLC25A45 MGAT4C ZNF570 ZNF347 TMEM266 PDE4C RP11-286N22.8 DISP2 KLHL6 SPN LINC02210 PAAF1 LRTOMT SLC2A11 ZNF445 SLC27A5 MSH5 RP11-44D5.1 ORC4 HEMK1 DDX25 ZNF611
SPINK9 RPP14 FAAP24 C15orf40 SPDYE3 HCAR1 CFAP92 GOLGA8R ACKR2 AC073065.3 GTF2IRD2 PEX26 ACBD7 IRGQ NPFFR1 ABHD1 RP5-1000K24.2 MCF2L2 ZNF268 MOBP AP4S1 PCDHA4 DAPK2 CTCFL RP11-10O17.1
FUT2 TOGARAM2 OPHN1 GPR82 ABRAXAS1 ZNF500 MEFV LRMDA SLC14A2 PGBD4 ZNF774 RPL32P3 PDZD7 CHST6 CFAP97D1 ZNF549 RP11-111M22.2 CRPPA MYO15A TCAF2 VPS53 TRIM73 SLC24A4 DRC8 CDKL5
FRRS1L LTO1 DNAJC5B ZNF431 TMEM116 ZNF169 FAM241A GFOD2 SLC4A8 CSF2RA LA16C-431H6.6 MRPS17P1 SLC25A16 ZNF844 RP11-551L14.4 CTD-2521M24.4 PRXL2C TRMT10B USHBP1 ZNF667 KCNJ5 PIPOX POLR1G WTIP ZNF891
PCBD2 RRP8 ZNF234 ZNF519 PEAK1 ZNF527 ING5 DMAC2L MYLK3 RILPL2 SFXN2 NLRC3 ZNF660 ACOT11 PARP15 SNX22 ZFP82 SSTR2 ARHGEF9 ZNF273 IBA57 CD226 CCDC125 TCTN1 TMEM45A
WDPCP ZNF19 AC156455.2 ASB3 SGK3 KCNE4 CFAP54 TTC7B CHRNA7 ALG11 RNF125 KLRD1 AMD1P4 ZNF26 RP11-455G16.1 MIPOL1 RP11-153M7.3 RP4-701O16.5 SMYD4 DNAL1 WHAMMP3 ZFP14 ZC3H12D KIAA1328 ZNF200
RP1L1 SPRYD4 C3orf70 CORIN ZNF562 ZNF426 NME7 RPAP2 FAM228B ZNF329 ATP10B CLEC16A NMNAT1 RP11-1016B18.1 SNX29 CNKSR3 VTI1A ZC3H11D ZNF333 HELB KCNJ14 KPNA5 MLANA PGPEP1 CNDP1
ZNF546 METTL2B ADAMTSL3 ANKLE1 SVOP PRAM1 MTCO1P25 NIFKP4 LRCH3 STOML1 MBD5 ZDHHC24 MTRFR RP11-468E2.4 NRDE2 SULT1B1 NUPR1 ACSF3 ZNF90 RP11-308D16.2 ATCAY TRAPPC2 GATD1 STK33 C12orf76
